microRNA set: NEURL4
Species: Homo sapiens
Database: miEAA, miRTarBase mature

microRNAs (25):
- hsa-miR-6797-3p
- hsa-miR-152-3p
- hsa-miR-7854-3p
- hsa-miR-148b-3p
- hsa-miR-7847-3p
- hsa-miR-8060
- hsa-miR-6076
- hsa-miR-5094
- hsa-miR-4681
- hsa-miR-148a-3p
- hsa-miR-6716-5p
- hsa-miR-1827
- hsa-miR-650
- hsa-miR-2682-5p
- hsa-miR-449c-5p
- hsa-miR-18a-3p
- hsa-miR-2355-5p
- hsa-miR-4443
- hsa-miR-642b-5p
- hsa-miR-16-5p
- hsa-miR-6134
- hsa-miR-34b-5p
- hsa-miR-6793-3p
- hsa-miR-3612
- hsa-miR-6880-5p
